Organism: Homo sapiens
Source: miEAA, GO Annotations indirect mature

microRNAs (355):
hsa-miR-4279, hsa-miR-6785-5p, hsa-miR-6893-5p, hsa-miR-424-5p, hsa-miR-7977, hsa-miR-10a-5p, hsa-miR-3689b-3p, hsa-miR-4750-3p, hsa-miR-181a-5p, hsa-miR-6788-5p, hsa-miR-3689a-3p, hsa-miR-3606-5p, hsa-miR-876-3p, hsa-miR-186-5p, hsa-miR-2909, hsa-miR-1290, hsa-miR-329-3p, hsa-miR-3672, hsa-miR-1262, hsa-miR-6516-5p, hsa-miR-195-5p, hsa-miR-6880-5p, hsa-miR-122-3p, hsa-miR-134-5p, hsa-miR-1303,
hsa-miR-9-5p, hsa-miR-19a-3p, hsa-miR-3120-5p, hsa-miR-380-5p, hsa-miR-301a-5p, hsa-miR-30c-1-3p, hsa-miR-362-3p, hsa-miR-4701-3p, hsa-miR-6781-3p, hsa-miR-3681-3p, hsa-miR-7108-3p, hsa-miR-1281, hsa-miR-665, hsa-miR-6779-5p, hsa-miR-6829-3p, hsa-miR-6851-5p, hsa-miR-6747-3p, hsa-miR-4795-3p, hsa-miR-8065, hsa-miR-5007-5p, hsa-miR-466, hsa-miR-2682-3p, hsa-miR-542-3p, hsa-miR-4698, hsa-miR-6789-5p,
hsa-miR-6864-3p, hsa-miR-1260b, hsa-miR-3913-5p, hsa-miR-1323, hsa-miR-3129-5p, hsa-miR-658, hsa-miR-6502-3p, hsa-miR-6509-3p, hsa-miR-6736-5p, hsa-miR-6764-5p, hsa-miR-4256, hsa-miR-26b-5p, hsa-let-7b-5p, hsa-miR-591, hsa-miR-6751-3p, hsa-miR-301b-5p, hsa-miR-34b-3p, hsa-miR-6819-3p, hsa-miR-2467-3p, hsa-miR-3662, hsa-miR-4768-3p, hsa-miR-6776-5p, hsa-miR-203a-5p, hsa-miR-199b-3p, hsa-miR-660-3p,
hsa-miR-181b-5p, hsa-miR-30a-5p, hsa-miR-6513-5p, hsa-miR-498-5p, hsa-miR-374c-5p, hsa-miR-582-3p, hsa-miR-30b-3p, hsa-miR-383-3p, hsa-miR-6837-3p, hsa-miR-3680-5p, hsa-miR-6778-3p, hsa-miR-555, hsa-miR-7160-5p, hsa-miR-128-3p, hsa-miR-367-3p, hsa-miR-4722-3p, hsa-miR-4714-3p, hsa-miR-4778-3p, hsa-miR-877-3p, hsa-miR-3145-5p, hsa-miR-222-5p, hsa-miR-582-5p, hsa-miR-526b-5p, hsa-miR-4291, hsa-miR-181d-5p,
hsa-miR-32-5p, hsa-miR-32-3p, hsa-miR-4775, hsa-miR-5699-3p, hsa-miR-4707-3p, hsa-miR-7850-5p, hsa-miR-888-5p, hsa-miR-8485, hsa-miR-92a-3p, hsa-miR-3689c, hsa-miR-455-3p, hsa-miR-4278, hsa-miR-6780a-3p, hsa-miR-155-5p, hsa-miR-203a-3p, hsa-miR-548p, hsa-miR-3943, hsa-miR-5587-5p, hsa-miR-373-5p, hsa-miR-761, hsa-miR-107, hsa-miR-1915-3p, hsa-miR-616-5p, hsa-miR-6890-5p, hsa-miR-500b-3p,
hsa-miR-593-3p, hsa-miR-1260a, hsa-miR-539-5p, hsa-miR-655-3p, hsa-miR-31-5p, hsa-miR-6732-3p, hsa-miR-513b-5p, hsa-miR-181a-2-3p, hsa-miR-557, hsa-miR-16-5p, hsa-miR-4668-3p, hsa-miR-340-5p, hsa-miR-876-5p, hsa-miR-3689d, hsa-miR-505-5p, hsa-miR-125b-2-3p, hsa-miR-548aq-3p, hsa-miR-215-5p, hsa-miR-1199-5p, hsa-miR-4468, hsa-miR-6760-3p, hsa-miR-1307-3p, hsa-miR-1304-3p, hsa-miR-548am-3p, hsa-miR-4693-3p,
hsa-miR-193b-5p, hsa-miR-1292-3p, hsa-miR-6890-3p, hsa-miR-4789-3p, hsa-miR-100-5p, hsa-miR-936, hsa-miR-6733-3p, hsa-miR-4726-3p, hsa-miR-6730-5p, hsa-miR-484, hsa-miR-3619-5p, hsa-miR-141-5p, hsa-miR-6852-5p, hsa-miR-1224-3p, hsa-miR-92b-3p, hsa-miR-4433a-3p, hsa-miR-6783-3p, hsa-miR-3065-3p, hsa-miR-4728-5p, hsa-miR-6727-3p, hsa-miR-6754-3p, hsa-miR-6086, hsa-miR-3189-5p, hsa-miR-6741-3p, hsa-miR-1247-3p,
hsa-miR-548j-3p, hsa-miR-7152-5p, hsa-miR-4643, hsa-miR-8064, hsa-miR-6840-3p, hsa-miR-4524a-3p, hsa-miR-4485-5p, hsa-miR-31-3p, hsa-miR-223-3p, hsa-miR-485-5p, hsa-miR-7854-3p, hsa-miR-6740-3p, hsa-miR-23b-5p, hsa-miR-548m, hsa-miR-18a-5p, hsa-miR-6832-5p, hsa-miR-6849-3p, hsa-miR-149-3p, hsa-miR-935, hsa-miR-4476, hsa-miR-532-3p, hsa-miR-3191-5p, hsa-miR-4452, hsa-miR-363-3p, hsa-miR-4638-5p,
hsa-miR-6500-3p, hsa-miR-23a-5p, hsa-miR-6818-3p, hsa-miR-130b-3p, hsa-miR-615-3p, hsa-miR-205-5p, hsa-miR-5582-3p, hsa-miR-3182, hsa-miR-3661, hsa-miR-4310, hsa-miR-6881-3p, hsa-let-7a-5p, hsa-miR-922, hsa-miR-4659b-3p, hsa-miR-563, hsa-miR-4303, hsa-miR-199a-3p, hsa-miR-377-5p, hsa-miR-6877-3p, hsa-miR-6077, hsa-miR-181c-5p, hsa-miR-4323, hsa-miR-766-5p, hsa-miR-4284, hsa-miR-654-5p,
hsa-miR-6499-3p, hsa-miR-5186, hsa-miR-3912-5p, hsa-miR-10b-5p, hsa-miR-6515-3p, hsa-miR-7162-3p, hsa-miR-126-5p, hsa-miR-193a-3p, hsa-miR-1233-3p, hsa-miR-6855-5p, hsa-miR-548ae-3p, hsa-miR-6808-5p, hsa-miR-192-5p, hsa-miR-3926, hsa-miR-6765-3p, hsa-miR-183-5p, hsa-miR-4758-3p, hsa-miR-3122, hsa-miR-411-5p, hsa-miR-6883-5p, hsa-miR-1256, hsa-miR-133b, hsa-miR-7-5p, hsa-miR-7106-5p, hsa-miR-5699-5p,
hsa-miR-6780a-5p, hsa-miR-450a-1-3p, hsa-miR-3622a-3p, hsa-miR-3617-3p, hsa-miR-6165, hsa-miR-2276-3p, hsa-miR-3924, hsa-miR-3614-5p, hsa-miR-548o-3p, hsa-miR-1343-3p, hsa-miR-548x-3p, hsa-miR-4756-3p, hsa-miR-1225-3p, hsa-miR-5681a, hsa-miR-541-3p, hsa-miR-30c-2-3p, hsa-miR-887-5p, hsa-miR-6769a-3p, hsa-miR-3646, hsa-miR-507, hsa-miR-371b-5p, hsa-miR-6768-3p, hsa-miR-124-3p, hsa-miR-544b, hsa-miR-4262,
hsa-miR-3941, hsa-miR-7847-3p, hsa-miR-7111-3p, hsa-miR-4659a-3p, hsa-miR-493-5p, hsa-miR-15b-5p, hsa-miR-15a-5p, hsa-miR-432-5p, hsa-miR-4457, hsa-miR-6134, hsa-miR-4797-5p, hsa-miR-603, hsa-miR-3170, hsa-miR-6791-3p, hsa-miR-103a-3p, hsa-miR-324-3p, hsa-miR-500a-3p, hsa-miR-412-3p, hsa-miR-548s, hsa-miR-548aj-3p, hsa-miR-6876-5p, hsa-miR-153-5p, hsa-miR-183-3p, hsa-miR-3678-3p, hsa-miR-7157-5p,
hsa-miR-6875-3p, hsa-miR-3929, hsa-miR-3613-3p, hsa-miR-6824-5p, hsa-miR-216a-3p, hsa-miR-33a-5p, hsa-miR-1273h-5p, hsa-miR-129-5p, hsa-miR-1-3p, hsa-miR-4421, hsa-miR-125b-5p, hsa-miR-6799-5p, hsa-miR-4649-3p, hsa-miR-4697-3p, hsa-miR-214-3p, hsa-miR-4722-5p, hsa-miR-4684-5p, hsa-miR-6838-5p, hsa-miR-6895-3p, hsa-miR-25-3p, hsa-miR-1976, hsa-miR-2278, hsa-miR-1827, hsa-miR-34c-3p, hsa-miR-6783-5p,
hsa-miR-5094, hsa-miR-301a-3p, hsa-miR-5586-3p, hsa-miR-939-3p, hsa-miR-133a-3p, hsa-miR-6884-5p, hsa-miR-6888-3p, hsa-miR-3190-5p, hsa-miR-1228-5p, hsa-miR-3167, hsa-miR-6742-3p, hsa-miR-4478, hsa-miR-8055, hsa-miR-631, hsa-miR-4299, hsa-miR-580-3p, hsa-miR-940, hsa-miR-3622b-3p, hsa-miR-369-3p, hsa-miR-548ah-3p, hsa-miR-488-3p, hsa-miR-4519, hsa-miR-16-1-3p, hsa-miR-19b-3p, hsa-miR-6748-3p,
hsa-miR-543, hsa-miR-450b-5p, hsa-miR-339-5p, hsa-miR-497-5p, hsa-miR-4738-3p

microRNA set: multivesicular body sorting pathway (GO:0071985)
